Organism: Caenorhabditis elegans
Source: WormEnrichr library Coexpression Predicted GO Biological Process 2018
Set type: genes predicted for the term from their co-expression with genes already linked to it

Genes (200):
mod-5, lev-1, flp-18, cho-1, unc-14, rga-6, dop-2, unc-77, saeg-1, twk-43, aex-6, unc-7, aex-4, rab-37, nlp-7, frm-3, svh-5, unc-25, pde-1, unc-104, fbxl-1, unc-10, nhr-3, rgs-3, F21D12.3,
dkf-2, cha-1, ptb-1, gar-3, F43C9.2, che-12, npr-27, sng-1, ckr-2, acc-1, madd-4, syx-2, lgc-10, gcy-8, E02A10.3, tbc-16, mps-1, trk-1, snt-1, sulp-1, lgc-46, acr-12, capa-1, unc-36, daf-38,
amt-3, tyra-3, ins-18, pkc-2, nhx-4, nca-2, npr-26, egl-36, sqst-2, pde-3, klu-1, camt-1, glc-3, tbc-8, snn-1, mec-9, C01C4.3, acy-1, ncr-1, cat-1, gpa-14, srh-95, ceh-18, gcy-19, snt-6,
gpcp-1, stg-1, ptl-1, tag-180, jnk-1, twnk-1, Y42A5A.1, scd-2, egl-8, ric-4, qui-1, unc-103, F54C9.7, kin-1, ras-1, vhp-1, amt-2, clp-4, rfip-1, unc-9, trp-1, gar-2, rab-3, cdkl-1, F10E7.9,
ser-4, twk-7, nlp-1, npr-18, ins-17, kvs-1, lgc-57, dlk-1, osm-3, ser-7, jun-1, sad-1, irk-1, unc-80, ccch-1, casy-1, unc-13, unc-43, dop-1, glna-3, dop-6, npr-28, flp-22, aex-3, unc-4,
gnrr-4, npr-3, dop-5, lite-1, syd-1, lgc-39, cpna-5, gpa-2, pdfr-1, odr-2, cal-4, tom-1, twk-17, deg-1, ncx-4, flp-9, sod-4, aat-5, inpp-1, abts-3, pde-4, plc-1, ckk-1, rbf-1, twk-29,
egl-47, ubc-17, mgl-3, tax-6, cpx-1, glr-5, lgc-30, nlp-14, mec-2, unc-79, ccb-1, tig-2, cdka-1, dyc-1, npr-16, marc-5, gbb-2, lgc-55, snt-4, gsa-1, lgc-38, ser-2, gar-1, clip-1, unc-41,
mrp-6, lgc-58, cmk-1, snt-3, unc-17, cab-1, svh-2, unc-58, K03A1.4, gpa-3, sol-1, slo-2, cka-2, acr-19, cle-1, tpa-1, avr-15, rrf-2, sem-4, snt-5, nhr-277, lgc-41, ins-1, daf-37, kcnl-2

Gene list: cellular response to glucose starvation (GO:0042149)
